Futibatinib
Homo sapiens, Probes & Drugs

Targets (6):
- FGFR3 (fibroblast growth factor receptor 3): inhibitor; biochemical pActivity 9.3
- FGFR4 (fibroblast growth factor receptor 4): inhibitor; biochemical pActivity 8.47
- BTK (Bruton tyrosine kinase): covalent; biochemical pActivity 7.02
- FGFR1 (fibroblast growth factor receptor 1): inhibitor; covalent; biochemical pActivity 8.44; cellular pActivity 7.52
- FGFR2 (fibroblast growth factor receptor 2): inhibitor; covalent; biochemical pActivity 8.96; cellular pActivity 8.01
- KDR (kinase insert domain receptor): biochemical pActivity 5.63
